Organism: Homo sapiens
Source: ChEA3, literature ChIP-seq library
Content: genes bound by the factor in one published ChIP-seq study

Putative targets (384):
ACIN1, ACOXL, ACTN1, ADAR, ADGRV1, ADHFE1, AGAP2, AGO2, AKAP13, ANKRD44, ANXA11, APOL6, ARB2BP, ARHGAP25, ARID1A, ARID5A, ARL6IP5, ARMC2, ARRB1, ARSJ, ASB7, ATAD2, ATG14, ATP10A, ATP11A,
ATXN1, AUTS2, BACH2, BATF, BCL11A, BCL11B, BCL2, BCL6, BCOR, BICDL1, BLTP3B, BSCL2, CA5A, CA6, CABIN1, CALD1, CAMK2D, CAPZB, CARMIL1, CARNS1, CD109, CD14, CD2, CD247, CD44,
CD6, CD69, CD8B, CDC14A, CDC42, CDCP1, CDH13, CDKN2C, CELA3A, CFLAR, CHD7, CHN1, CHST11, CHSY1, CIAO2A, CISH, CLDN1, CLEC16A, COPB1, CREM, CRYGN, CTIF, CTNND1, CUBN, CUTA,
CYFIP2, DACH1, DACT1, DARS1, DDB2, DENND10P1, DENND5A, DIP2B, DIPK1A, DLGAP5, DNAH9, DPP4, DTHD1, DUSP2, DYNLT1, EDAR, EEIG2, EGR2, EHD1, ENTPD4, EPAS1, ERG, EVL, FAM9C, FASLG,
FCER2, FCMR, FGFR1OP2, FHIT, FLI1, FOXP1, FURIN, FYN, GGACT, GGTLC1, GLB1, GLB1L, GLG1, GMEB2, GNA15, GNG3, GNPDA1, GPR17, GPR171, GPR183, GPR65, GRAP2, GZMK, HABP4, HADH,
HAPLN3, HDAC4, HECW2, HEG1, HEMK1, HEMK2, HES1, HIPK1, HIPK2, HIVEP2, HK1, HMGA1, HMMR, HNRNPC, HNRNPF, HRH2, IGF1R, IGH, IKBKE, IKZF1, IKZF3, IL1RAP, IL24, IL2RA, IL36R,
IL6R, IL7R, INO80, INSR, INTS6L, IRF4, ISY1, ITGB2, ITK, ITPKB, ITPR1, JAML, JCAD, JUND, KCNA3, KIF13B, KLF12, KLHDC2, KLHL6, LAMA2, LCP2, LEF1, LEPROTL1, LIME1, LINS1,
LPAL2, LPIN1, LPIN2, LRRC2, LRRC28, LRRFIP1, LY86, LYSMD2, MACF1, MAD1L1, MAGIX, MALAT1, MAML2, MAN1C1, MAP3K14, MAPKAPK3, MAST3, MAT2B, MBOAT4, ME2, MED12L, MED15, MFSD6, MGAT1, MGAT5,
MIR17HG, MOB3A, MPHOSPH9, MPRIP, MPZL3, MSI2, MYH9, MYO10, MYO18A, MYO3B, MYOM2, N4BP2, NABP1, NCK2, NDUFA2, NEK8, NELL2, NFATC3, NOSIP, NPAS2, NRCAM, NSMCE1, NSUN7, NUDCD2, NUP210,
NUP35, PALM2AKAP2, PARD3B, PATL2, PCED1B, PCED1B-AS1, PDE3B, PDE4B, PDE9A, PGM1, PHF12, PIK3R5, PITPNB, PLEC, PLEKHA4, PLEKHB2, PLLP, PLN, POLR1A, PPP1CA, PPP1R14A, PPP1R15A, PPP3CC, PPP4R1L, PPTC7,
PRDM1, PRKCH, PRKN, PRMT7, PRRG2, PRSS2, PRTFDC1, PTGIR, PTGR3, PTPN22, PTPRE, PTPRN2, PVT1, RAB11FIP1, RAB11FIP4, RAB22A, RAB27B, RAB35, RAB7A, RAB8B, RAC2, RAD51B, RAP1A, RAPGEF1, RASA2,
RASAL3, RASGRP3, RASSF3, RASSF5, RBMS1, RFX3, RGS12, RIN3, RNF168, RORA, RRS1, RUNX1, S100A11, SARAF, SDK1, SEC14L1, SELPLG, SENP7, SETBP1, SFMBT2, SGSH, SH3KBP1, SIX3, SKI, SLA,
SLC26A11, SLC35G3, SLC38A1, SLC39A8, SLC3A2, SLFN12L, SLFN5, SMPD3, SNPH, SNX1, SNX10, SNX9, SOCS1, SOCS3, SORBS3, SORL1, SPINT2, SPTBN1, SSBP2, ST18, ST6GAL1, STAG2, STARD4, STAT3, STAT4,
STAT5A, STK16, STK17B, STK4, STRADB, SUB1, SUSD6, SYNGAP1, SYTL3, TBC1D23, TBC1D2B, TBC1D4, TES, TESPA1, TG, TIAM1, TLCD1, TLE4, TLE5, TMCO6, TMEM131L, TMEM43, TMEM71, TNFAIP3, TNFAIP8,
TNFRSF14, TNRC6B, TPRG1, TRA, TRAF1, TRAF3IP3, TRAK2, TRBV27, TRIB1, TSHZ1, TSPAN31, TTC39C, TUBA4A, TUBA4B, TUT7, UBAC2, VAV3, VIPR2, VMP1, WASF2, WDFY2, WWC3, YPEL5, ZBP1, ZFR2,
ZHX2, ZNF267, ZNF518A, ZNF569, ZNF570, ZNF616, ZNF704, ZNF790, ZNRF1

Experiment (factor, PMID, method, cell type, species): STAT6 20620947 CHIPSEQ CD4POST HUMAN
